Set: glycolytic process (GO:0006096)
Species: Caenorhabditis elegans
Database: WormEnrichr library Coexpression Predicted GO Biological Process 2018
Set type: genes predicted for the term from their co-expression with genes already linked to it

Genes (186):
vha-12, B0395.3, K02F3.2, phb-1, gcp-2.1, pph-5, rps-4, hsp-6, cpr-5, unc-11, pas-7, alp-1, vha-6, abhd-3.1, prk-1, nuo-5, pmt-2, rpl-9, hxk-2, Y7A5A.1, pitr-1, gas-1, rack-1, tars-1, cpna-1,
cyp-33C9, haf-9, pgm-1, aagr-1, Y32F6A.4, K12H4.7, fce-1, sec-23, kat-1, col-42, ctsa-3.1, hip-1, gba-1, F44E7.4, kcc-2, fshr-1, csq-1, bas-1, asp-3, smp-2, act-5, pck-2, nep-2, rml-1, F09E5.3,
F35C8.5, T25B9.9, pcp-1, fbp-1, gob-1, tnt-2, asp-1, egl-4, acl-7, hpd-1, vha-4, act-1, vha-16, mlc-1, prel-3, sptl-1, unc-27, F56F10.1, msi-1, nkb-3, gta-1, mca-3, ddl-3, aqp-7, ltah-1.2,
elo-1, snf-3, tpi-1, zip-3, ech-5, cept-1, pck-1, acly-1, gpi-1, asg-2, coq-1, nkb-1, klf-1, acaa-2, copg-1, let-754, prdh-1, nstp-2, aldo-1, lis-1, cnt-1, cri-3, sulp-7, copb-1, clp-1,
asp-6, pod-2, eat-6, unc-54, B0303.11, rhr-1, spl-1, rps-5, ldp-1, srdh-1, fat-6, pygl-1, pgp-3, dhcr-24, AC3.5, R07E3.1, mars-1, etfa-1, got-2.2, asp-2, acs-1, C04E12.4, T04A8.7, gsy-1, bcat-1,
cpl-1, mdh-1, cpr-4, spl-3, coq-8, bckd-1A, nhx-8, Y41D4A.4, pgk-1, fum-1, pcp-3, gpd-3, erm-1, C18B2.5, fat-2, osm-11, acox-1.4, rme-1, rps-3, gpd-2, tbc-14, tufm-2, C01B10.3, erfa-3, cox-15,
mxl-3, nduf-9, haf-4, upp-1, elo-2, got-1.2, apy-1, aagr-2, elo-3, wars-1, clp-7, asp-5, fars-1, bckd-1B, mlc-2, atp-2, men-1, abhd-3.2, strt-10, alh-8, haao-1, pmt-1, mdh-2, trak-1, catp-7,
pas-1, pas-4, mbl-1, adt-2, kcc-1, pxl-1, tsn-1, lev-11, oatr-1, eelo-2, Y70G10A.3
